Organism: Mus musculus
Source: RegNetwork

Targets (3):
Nop2 Ftsj3 Nat10

Regulator: Ddx54 (DEAD box helicase 54)
